# choroiditis

Organism: Rattus norvegicus
Source: Alliance of Genome Resources disease annotations
Evidence codes: IEA electronic annotation

Inflammation of the choroid.

Associated genes (2):
- Cfb (complement factor B): implicated via orthology, IEA based on CFB (Hsa)
- Cfh (complement factor H): implicated via orthology, IEA based on CFH (Hsa)

Further genes annotated to more specific terms (15):
Col2a1, H2-m10.6l, Il10, Il2, Il6, RT1-A1, RT1-A2, RT1-CE1, RT1-CE11, RT1-CE14, RT1-CE16, RT1-CE2, RT1-M10-ps4, RT1-M2, RT1-S3

Identifier: DOID:11406
Parent terms: is a posterior uveitis; is a choroid disease
Child terms with annotated genes: chorioretinitis (15)
